Relations of Homo sapiens FAM193A in MSigDB transcription factor motif sets, through Pathway Commons

FAM193A has its expression controlled by NF1; NR1H3; REPIN1; ZEB1.